Organism: Gallus gallus
Source: Gene Ontology annotations
Aspect: biological process
Evidence codes: IEA electronic annotation

Genes annotated directly (1):
- EP300 (E1A binding protein p300): involved in, IEA

Further genes annotated to more specific terms (1):
- DEAF1 (DEAF1 transcription factor)

GO term: behavioral defense response
A behavioral response seeking to protect an organism from an perceived external threat to that organism.
Identifier: GO:0002209
Synonyms: behavioural defense response
Parent terms: is a defense response; is a behavior
Child terms with annotated genes: behavioral fear response (1)
